GO term: heterotrimeric G-protein complex assembly
Species: Danio rerio
Database: Gene Ontology annotations
Description: The aggregation, arrangement and bonding together of a set of components to form a heterotrimeric G-protein complex.
Identifier: GO:1902605
Synonyms: heterotrimeric G-protein complex formation
Parent terms: is a protein-containing complex assembly
Aspect: biological process
Evidence codes: IBA biological aspect of ancestor

Genes annotated directly (1):
- pdcl (phosducin-like): involved in, IBA
